DPYSL4 (Homo sapiens): relations recorded in MSigDB transcription factor motif sets

DPYSL4 has its expression controlled by FOXO4; HNF1A; LEF1; SRY.